PMC3136902 F1
Homo sapiens, Enrichr library PFOCR Pathways 2023

Study: PMC3136902
Set type: genes read from a pathway figure of a published paper
Resource: https://pfocr.wikipathways.org/

Genes (9):
- IRAK2 (interleukin 1 receptor associated kinase 2)
- IRAK1 (interleukin 1 receptor associated kinase 1)
- MYD88 (MYD88 innate immune signal transduction adaptor)
- JUN (Jun proto-oncogene, AP-1 transcription factor subunit)
- TAB1 (TGF-beta activated kinase 1 (MAP3K7) binding protein 1)
- SIGIRR (single Ig and TIR domain containing)
- TRAF6 (TNF receptor associated factor 6)
- TOLLIP (toll interacting protein)
- IRAK4 (interleukin 1 receptor associated kinase 4)
